mRNA methyltransferase activity
Homo sapiens, Harmonizome dataset GO Molecular Function Annotations 2023

Catalysis of the transfer of a methyl group from S-adenosyl-L-methionine to a nucleoside residue in an mRNA molecule. (Gene Ontology, GO_0008174)

Link: http://amigo.geneontology.org/amigo/term/GO:0008174
Set type: molecular function
Association: gene-molecular function associations from curated gene annotations
Measurement: association by literature curation

Genes (12):
- TRMT10C (tRNA methyltransferase 10C, mitochondrial RNase P subunit)
- RNMT (RNA guanine-7 methyltransferase)
- METTL8 (methyltransferase 8, tRNA N3-cytidine)
- CMTR2 (cap methyltransferase 2)
- METTL16 (methyltransferase 16, RNA N6-adenosine)
- TRMT61B (tRNA methyltransferase 61B)
- CMTR1 (cap methyltransferase 1)
- PCIF1 (phosphorylated CTD interacting factor 1)
- TRMT61A (tRNA methyltransferase 61A)
- METTL14 (methyltransferase 14, N6-adenosine-methyltransferase non-catalytic subunit)
- NSUN2 (NOP2/Sun RNA methyltransferase 2)
- METTL3 (methyltransferase 3, N6-adenosine-methyltransferase complex catalytic subunit)
